microRNA set: positive regulation of peroxisome proliferator activated receptor signaling pathway (GO:0035360)
Species: Homo sapiens
Database: miEAA, GO Annotations indirect mature

microRNAs (187):
hsa-miR-4300, hsa-miR-6090, hsa-miR-6842-3p, hsa-miR-519d-3p, hsa-miR-7151-3p, hsa-miR-2276-5p, hsa-miR-3609, hsa-miR-3675-3p, hsa-miR-590-3p, hsa-miR-493-3p, hsa-miR-20b-5p, hsa-miR-4685-3p, hsa-miR-1277-5p, hsa-miR-548av-3p, hsa-miR-5090, hsa-miR-4470, hsa-miR-6506-5p, hsa-miR-4742-5p, hsa-miR-4293, hsa-miR-5011-5p, hsa-miR-4505, hsa-miR-6812-5p, hsa-miR-182-3p, hsa-miR-6126, hsa-miR-578,
hsa-miR-6778-3p, hsa-miR-24-3p, hsa-miR-511-5p, hsa-miR-340-3p, hsa-miR-4796-3p, hsa-miR-496, hsa-miR-3122, hsa-miR-6771-3p, hsa-miR-378a-5p, hsa-miR-6766-5p, hsa-miR-335-5p, hsa-miR-526b-5p, hsa-miR-548as-3p, hsa-miR-520g-3p, hsa-miR-520c-3p, hsa-miR-6845-3p, hsa-miR-20a-3p, hsa-miR-520a-3p, hsa-miR-1224-3p, hsa-miR-6513-5p, hsa-miR-6827-5p, hsa-miR-29b-3p, hsa-miR-4469, hsa-miR-342-5p, hsa-miR-6819-5p,
hsa-miR-548at-3p, hsa-miR-106b-3p, hsa-miR-4495, hsa-miR-6512-5p, hsa-miR-302e, hsa-miR-6830-3p, hsa-miR-4486, hsa-miR-3924, hsa-miR-3689a-3p, hsa-miR-548t-3p, hsa-miR-3663-3p, hsa-miR-4742-3p, hsa-miR-548g-3p, hsa-miR-3148, hsa-miR-6726-5p, hsa-miR-520d-3p, hsa-miR-15a-5p, hsa-miR-6733-5p, hsa-miR-548az-5p, hsa-miR-16-5p, hsa-miR-526b-3p, hsa-miR-342-3p, hsa-miR-26b-5p, hsa-miR-767-5p, hsa-miR-520e-3p,
hsa-miR-29a-3p, hsa-miR-6504-3p, hsa-miR-4786-5p, hsa-miR-605-5p, hsa-miR-7113-3p, hsa-miR-373-3p, hsa-miR-302c-3p, hsa-miR-152-5p, hsa-miR-6867-3p, hsa-miR-1228-3p, hsa-miR-7977, hsa-miR-372-3p, hsa-miR-512-3p, hsa-miR-4508, hsa-miR-5787, hsa-miR-30c-1-3p, hsa-miR-302b-3p, hsa-miR-619-5p, hsa-miR-190a-3p, hsa-miR-4684-5p, hsa-miR-6892-3p, hsa-miR-103a-3p, hsa-miR-6784-5p, hsa-miR-493-5p, hsa-miR-548ay-3p,
hsa-miR-302d-3p, hsa-miR-548ah-5p, hsa-miR-544a, hsa-miR-489-3p, hsa-miR-6788-5p, hsa-miR-4287, hsa-miR-2110, hsa-miR-4438, hsa-miR-29c-3p, hsa-miR-6882-5p, hsa-miR-6756-5p, hsa-miR-4668-3p, hsa-miR-6780b-5p, hsa-miR-576-5p, hsa-miR-326, hsa-miR-3689c, hsa-miR-647, hsa-miR-20a-5p, hsa-miR-3652, hsa-miR-4635, hsa-miR-548aa, hsa-let-7a-2-3p, hsa-let-7c-3p, hsa-miR-4652-3p, hsa-miR-6739-5p,
hsa-miR-4430, hsa-miR-6779-5p, hsa-miR-6737-5p, hsa-miR-3913-5p, hsa-miR-1234-3p, hsa-miR-30b-3p, hsa-miR-4664-5p, hsa-miR-3689b-3p, hsa-miR-221-3p, hsa-miR-642a-5p, hsa-miR-6827-3p, hsa-miR-608, hsa-miR-548ap-3p, hsa-miR-1-3p, hsa-miR-450a-1-3p, hsa-miR-502-3p, hsa-miR-4731-5p, hsa-miR-93-5p, hsa-miR-5591-5p, hsa-miR-186-3p, hsa-miR-3153, hsa-miR-4651, hsa-miR-4463, hsa-miR-548c-3p, hsa-miR-6780a-5p,
hsa-miR-4799-5p, hsa-miR-6775-5p, hsa-miR-6864-5p, hsa-miR-520h, hsa-miR-505-3p, hsa-miR-26b-3p, hsa-miR-520b-3p, hsa-miR-920, hsa-miR-30c-2-3p, hsa-miR-885-3p, hsa-miR-4284, hsa-miR-4263, hsa-miR-383-3p, hsa-miR-5089-5p, hsa-miR-627-3p, hsa-miR-7107-5p, hsa-miR-182-5p, hsa-miR-302a-3p, hsa-let-7g-3p, hsa-miR-3178, hsa-miR-5589-5p, hsa-miR-106a-5p, hsa-miR-4271, hsa-miR-597-3p, hsa-miR-7155-5p,
hsa-miR-106b-5p, hsa-miR-6849-3p, hsa-miR-150-5p, hsa-miR-17-5p, hsa-miR-5002-5p, hsa-miR-1273h-5p, hsa-miR-887-5p, hsa-miR-4725-3p, hsa-miR-3121-3p, hsa-miR-4743-3p, hsa-miR-548t-5p, hsa-miR-6747-5p
